PAK5 (p21 (RAC1) activated kinase 5)
Homo sapiens, KEA3, Cheng.PPI library

Content: binding partners compiled by Cheng and colleagues

Interacting proteins (14):
ARRB2 BAD CCDC59 CDC42 FHL3 HIGD1A LZTS2 PDLIM7 PSMF1 RAC1 RPA3 S100A7 S100A9 TUBGCP4
